# endolysosome

Organism: Rattus norvegicus
Source: Gene Ontology annotations
Aspect: cellular component
Evidence codes: IEA electronic annotation; ISO sequence orthology; ISS sequence or structural similarity

An transient hybrid organelle formed by fusion of a late endosome with a lysosome, and in which active degradation takes place.

Genes annotated directly (6):
- Mpeg1 (macrophage expressed 1): is active in, ISO
- Prkcd (protein kinase C, delta): located in, ISS; ISO
- Rap2a (RAP2A, member of RAS oncogene family): located in, ISO
- Rufy3 (RUN and FYVE domain containing 3): located in, ISS; ISO
- Slc48a1 (solute carrier family 48 member 1): located in, ISO
- Tpcn1 (two pore segment channel 1): located in, ISS; IEA; ISO

Genes annotated directly: located in, IEA; ISO (4):
Rasef Rufy4 Smpd1 Tlr9

Further genes annotated to more specific terms (9):
- Abcb6 (ATP binding cassette subfamily B member 6)
- Atg16l1 (autophagy related 16-like 1)
- Clec16a (C-type lectin domain containing 16A)
- Psap (prosaposin)
- Rnf167 (ring finger protein 167)
- Slc15a4 (solute carrier family 15 member 4)
- Sting1 (stimulator of interferon response cGAMP interactor 1)
- Tasl (TLR adaptor interacting with endolysosomal SLC15A4)
- Tpcn2 (two pore segment channel 2)

Identifier: GO:0036019
Parent terms: is a lysosome; is a endosome
Child terms with annotated genes: endolysosome membrane (8); endolysosomal intralumenal vesicle (1)
